S 16924
Homo sapiens, Probes & Drugs

Targets (5):
- HTR2B (5-hydroxytryptamine receptor 2B): agonist; biochemical pActivity 8.4
- HTR1A (5-hydroxytryptamine receptor 1A): partial agonist; biochemical pActivity 8.4
- HTR6 (5-hydroxytryptamine receptor 6): agonist; biochemical pActivity 7.6
- HTR2C (5-hydroxytryptamine receptor 2C): agonist; biochemical pActivity 7.7
- HTR2A (5-hydroxytryptamine receptor 2A): agonist; biochemical pActivity 9.0
